Organism: Saccharomyces cerevisiae
Source: YeastEnrichr library GO Biological Process 2018
Set type: genes annotated to a Gene Ontology biological process

Genes (25):
- BIR1 (survivin)
- BUB1 (protein kinase BUB1)
- BUB3 (Bub3p)
- CDC20 (ubiquitin-protein transferase activating protein CDC20)
- CEP3 (Cep3p)
- CHL4 (Chl4p)
- CTF19 (Ctf19p)
- CTF3 (Ctf3p)
- DSL1 (Dsl1p)
- GAC1 (protein phosphatase regulator GAC1)
- GLC7 (type 1 serine/threonine-protein phosphatase catalytic subunit GLC7)
- IBD2 (Ibd2p)
- MAD1 (coiled-coil domain-containing protein MAD1)
- MAD2 (spindle checkpoint protein MAD2)
- MAD3 (Mad3p)
- MLP1 (Mlp1p)
- MLP2 (Mlp2p)
- MPS1 (serine/threonine/tyrosine protein kinase MPS1)
- PPH21 (phosphoprotein phosphatase 2A catalytic subunit PPH21)
- PPH22 (phosphoprotein phosphatase 2A catalytic subunit PPH22)
- SGO1 (Sgo1p)
- SPC105 (kinetochore-microtubule binding complex subunit SPC105)
- TPD3 (protein phosphatase 2A structural subunit TPD3)
- ULP2 (SUMO protease ULP2)
- YPI1 (type 1 protein phosphatase-activating protein YPI1)

Gene list: spindle assembly checkpoint (GO:0071173)
